tRNA pseudouridine(32) synthase activity
Drosophila melanogaster, Gene Ontology annotations

Catalysis of the reaction: uridine(32) in tRNA = pseudouridine(32) in tRNA.

Identifier: GO:0160151
Parent terms: is a tRNA pseudouridine synthase activity
Aspect: molecular function
Evidence codes: IEA electronic annotation

Genes annotated directly (2):
- RluA-1 (RluA pseudouridine synthase 1): enables, IEA
- RluA-2 (RluA pseudouridine synthase 2): enables, IEA
